ABalaa
Caenorhabditis elegans, Alliance of Genome Resources curated wild-type expression

embryonic cell

Identifier: WBbt:0006039
Parent terms: is a embryonic cell

Genes expressed here (19):
- plp-1 (Transcriptional activator plp-1): (Nematoda Life Stage, immunohistochemistry) PMID:19084000
- lag-2 (Protein lag-2): (Nematoda Life Stage, in situ reporter) PMID:9012530
- sun-1 (Sun domain-containing protein 1): (Nematoda Life Stage, immunohistochemistry) PMID:15100407
- tbx-38 (T-box protein 38): (Nematoda Life Stage, in situ reporter) PMID:15056620; (Nematoda Life Stage, immunohistochemistry) PMID:15056620
- inx-3 (Innexin-3): (Nematoda Life Stage, immunohistochemistry) PMID:12679112
- mrg-1 (Mortality factor related protein 1): (Nematoda Life Stage, immunohistochemistry) PMID:17215300
- nhr-2 (Nuclear hormone receptor family member nhr-2): (Nematoda Life Stage, in situ reporter) PMID:9133437; (Nematoda Life Stage, immunohistochemistry) PMID:9133437
- ceh-43 (Homeobox domain-containing protein;Homeobox protein ceh-43): (Nematoda Life Stage, in situ reporter) PMID:11747075
- sdz-4 (F-box domain-containing protein): (Nematoda Life Stage, in situ reporter) PMID:15581881
- cnd-1 (Neurogenic differentiation factor 1): (Nematoda Life Stage, in situ reporter) PMID:10976055; (Nematoda Life Stage, in situ reporter) PMID:18587405
- sdz-33 (F-box associated domain-containing protein sdz-33): (Nematoda Life Stage, in situ reporter) PMID:15581881
- scc-1 (Sister chromatid cohesion protein 1): (Nematoda Life Stage, immunohistochemistry) PMID:12808038
- tbx-37 (T-box protein 37): (Nematoda Life Stage, in situ reporter) PMID:15056620
- glp-1 (glp-1/Notch intracellular domain): (Nematoda Life Stage, immunohistochemistry) PMID:8168128
- elt-6 (Transcription factor elt-6): (Nematoda Life Stage, in situ reporter) PMID:11532911
- egl-18 (Putative transcription factor egl-18): (Nematoda Life Stage, in situ reporter) PMID:11532911
- sdz-36 (SKN-1 Dependent Zygotic transcript): (Nematoda Life Stage, in situ reporter) PMID:15581881
- unc-40 (Netrin receptor unc-40): (Nematoda Life Stage, in situ reporter) PMID:8861903
- mes-3 (Polycomb protein mes-3): (Nematoda Life Stage, immunohistochemistry) PMID:11729149
